Set: Frontotemporal dementia
Species: Homo sapiens
Database: Enrichr library Rare Diseases GeneRIF ARCHS4 Predictions
Set type: genes associated with a disease
Resource: https://www.ncbi.nlm.nih.gov/gene/about-generif

Genes (200):
ABCA2, ABHD12, ABR, ACAP3, ACIN1, ADD1, AGAP3, AGPAT3, AKT1, ANAPC2, ANKRD52, AP1B1, AP2B1, AP2M1, AP3D1, APH1A, APLP2, APP, ARF3, ARHGAP35, ARHGEF11, ARHGEF2, ARL8A, ASPNAT, ATN1,
ATP6V0C, ATRN, ATXN2L, ATXN7L3, B4GALT5, BAG6, BCL2L2, BLTP2, CALM3, CAMKK2, CAMTA2, CAPNS1, CARM1, CCAR2, CDC42BPB, CDC50A, CENPB, CHMP4B, CIC, CLCN7, CLIP2, CLPTM1, CLSTN3, CMTR1, CTSZ,
DAGLA, DCTN1, DHX38, DLG4, DNAJB2, DNAJC5, DYNC1H1, DYNLL2, EIF4G1, ERF, FAM168A, FAM168B, FBXL19, FLII, GAA, GABARAPL1, GANAB, GAS7, GDI1, GIT1, GLUD1, GLYR1, GNB1, GNB2, GNL1,
GPR107, GRINA, GSK3A, HCN2, HDLBP, HIRA, HNRNPUL2, HTT, IGF2R, IGSF8, ILRUN, INF2, ISY1-RAB43, ITPK1, KCNC3, KCTD2, KDM5C, KHSRP, KLC2, KLF16, LAMP1, LASP1, LMTK3, LRRC59, LYNX1,
MADD, MAFG, MAP2K1, MAP4, MAP7D1, MAPK8IP3, MAPKAPK2, MFN2, MGAT1, MINK1, MOGS, MPRIP, MTSS2, MYO9B, NACC1, NACC2, NCDN, NCOR2, NCS1, NDST1, NEURL4, NFE2L1, NOMO1, NOMO2, NOP9,
NUCB1, OGFR, PACSIN2, PDXK, PFKFB3, PHRF1, PI4K2A, PI4KA, PICALM, PIP5K1C, PKM, PLD3, PLEKHM2, PNPLA6, POLR2A, PPARD, PPP1R12C, PPP1R9B, PPP3R1, PRKACA, PRKCSH, PRPF19, PRPF8, PRRC2A, PSAP,
PTPA, PTPN11, RAB35, RAB5C, RAD23B, RALGDS, RAPGEF1, REXO1, SBF1, SCAF1, SDF4, SEC61A1, SH3BP5L, SIRPA, SKI, SLC39A7, SLC4A2, SMG5, SPTAN1, SRC, SREBF2, SRXN1, STRN4, SUPT5H, SUPT6H,
SZRD1, TAOK2, TBC1D9B, TEF, TFE3, TMEM127, TMEM63B, TNPO2, TOLLIP, TPCN1, TPD52L2, TTYH3, U2AF2, UBQLN1, UPF1, USF2, USP12, USP5, WBP2, YKT6, YWHAG, YWHAH, ZC3H7B, ZDHHC5, ZER1
